GO term: dTDP biosynthetic process
Species: Xenopus laevis
Database: Gene Ontology annotations
Description: The chemical reactions and pathways resulting in the formation of dTDP, deoxyribosylthymine diphosphate (2'-deoxyribosylthymine5'-diphosphate).
Identifier: GO:0006233
Synonyms: dTDP anabolism; dTDP biosynthesis; dTDP formation; dTDP synthesis
Parent terms: is a pyrimidine deoxyribonucleoside diphosphate biosynthetic process; is a pyrimidine deoxyribonucleotide biosynthetic process; is a dTDP metabolic process
Aspect: biological process
Evidence codes: IEA electronic annotation

Genes annotated directly (3):
- cmpk2.L (cytidine monophosphate (UMP-CMP) kinase 2, mitochondrial L homeolog): acts upstream of or within, IEA
- cmpk2.S (cytidine monophosphate (UMP-CMP) kinase 2, mitochondrial S homeolog): acts upstream of or within, IEA
- dtymk.S (deoxythymidylate kinase S homeolog): acts upstream of or within, IEA
